CNN1 (Homo sapiens): relations recorded in curated interaction databases

CNN1 interacts with ACTA1 (BioGRID/HPRD) [PMID 2161834, 12033495, 12480535]; ADRB2 (BioGRID) [PMID 24561123]; AK4 (BioGRID) [PMID 33961781]; CALM1 (BioGRID/HPRD) [PMID 2161834, 2455687]; CALM2 (BioGRID/HPRD) [PMID 2161834, 2455687]; CALM3 (BioGRID/HPRD) [PMID 2161834, 2455687]; CCHCR1 (IntAct/BioGRID) [PMID 27107012]; CIAPIN1 (BioGRID) [PMID 33961781]; COG6 (IntAct/BioGRID) [PMID 27107012]; DNMBP (BioGRID) [PMID 10220577]; DOK6 (BioGRID) [PMID 33961781]; ESR2 (IntAct) [PMID 21182203]; FAM3D (BioGRID) [PMID 33961781]; FYN (HPRD) [PMID 15206927]; IRAG1 (HPRD) [PMID 12480535]; ITPR1 (HPRD) [PMID 12480535]; MAP3K20 (BioGRID) [PMID 36736316]; MTHFD1 (BioGRID) [PMID 26344197]; MTHFD1L (BioGRID) [PMID 26344197]; MYBPC3 (IntAct) [PMID 21569246]; MYEOV (IntAct/BioGRID) [PMID 28514442, 33961781]; MYO1A (BioGRID) [PMID 2161834]; NCAPD2 (IntAct/BioGRID) [PMID 27107012]; PDLIM7 (BioGRID) [PMID 36423735]; PLN (HPRD) [PMID 12480535].
CNN1 interacts with PLRG1 (IntAct/BioGRID) [PMID 27107012]; PRKCE (HPRD) [PMID 9312127]; PRKG1 (HPRD) [PMID 12480535]; RNF150 (IntAct/BioGRID) [PMID 28514442, 33961781]; SSUH2 (BioGRID) [PMID 33961781]; SYCE1 (IntAct/BioGRID) [PMID 27107012]; TFPT (IntAct/BioGRID) [PMID 27107012]; TNNC1 (BioGRID) [PMID 2455687]; TPM1 (BioGRID) [PMID 2161834, 2455687]; TPM3 (HPRD) [PMID 2161834]; TUBB (BioGRID) [PMID 10220577].